Organism: Homo sapiens
Source: miEAA, miRPathDB Reactome mature

microRNAs (5):
- hsa-miR-7109-3p
- hsa-miR-503-5p
- hsa-miR-433-3p
- hsa-miR-140-5p
- hsa-miR-4643

microRNA set: FGFR1c ligand binding and activation
